P3H4 (Homo sapiens): relations recorded in curated interaction databases

P3H4 interacts with ADAMTS4 (BioGRID) [PMID 33961781]; ADIPOQ (BioGRID) [PMID 33961781]; ALPP (BioGRID) [PMID 33961781]; ALX3 (IntAct/BioGRID) [PMID 28514442, 33961781]; APEX1 (BioGRID) [PMID 28986522]; BRD1 (BioGRID) [PMID 31753913]; C1QB (BioGRID) [PMID 26186194, 33961781]; C1QTNF2 (IntAct/BioGRID) [PMID 26186194, 28514442, 33961781]; C1QTNF8 (BioGRID) [PMID 33961781]; C1QTNF9B (BioGRID) [PMID 33961781]; CANX (BioGRID) [PMID 35271311]; CBLN4 (BioGRID) [PMID 33961781]; CDHR4 (BioGRID) [PMID 33961781]; CFC1 (BioGRID) [PMID 33961781]; CHST8 (IntAct/BioGRID) [PMID 26186194, 28514442, 33961781]; CHSY3 (IntAct/BioGRID) [PMID 28514442, 33961781]; COLEC10 (IntAct/BioGRID) [PMID 26186194, 28514442]; COLQ (IntAct/BioGRID) [PMID 28514442, 33961781]; CPSF6 (BioGRID) [PMID 35271311]; CRISP2 (BioGRID) [PMID 33961781]; CUL3 (BioGRID) [PMID 35563538]; DHH (BioGRID) [PMID 33961781]; DNAJB9 (BioGRID) [PMID 33961781]; ECEL1 (BioGRID) [PMID 33961781]; EDN3 (BioGRID) [PMID 33961781].
P3H4 interacts with EPDR1 (BioGRID) [PMID 33961781]; EPHA7 (BioGRID) [PMID 33961781]; FASLG (BioGRID) [PMID 26186194]; FCN3 (BioGRID) [PMID 33961781]; FIBIN (BioGRID) [PMID 33961781]; FOXA3 (BioGRID) [PMID 25609649]; GGH (BioGRID) [PMID 33961781]; HRG (BioGRID) [PMID 33961781]; HSCB (IntAct/BioGRID) [PMID 28380382]; IDS (BioGRID) [PMID 26186194, 33961781]; IL5RA (BioGRID) [PMID 33961781]; KNG1 (BioGRID) [PMID 26186194]; LIPG (BioGRID) [PMID 33961781]; LIPH (BioGRID) [PMID 26186194]; LY86 (BioGRID) [PMID 33961781]; LYZL1 (BioGRID) [PMID 33961781]; MFAP4 (BioGRID) [PMID 33961781]; NAAA (BioGRID) [PMID 26186194]; NCR3 (BioGRID) [PMID 33961781]; OGT (BioGRID) [PMID 32994395]; OLFM4 (BioGRID) [PMID 26186194]; OS9 (IntAct/BioGRID) [PMID 28514442]; P3H1 (BioGRID) [PMID 33961781]; PDGFRA (BioGRID) [PMID 33961781]; PI15 (BioGRID) [PMID 33961781].
P3H4 interacts with PLOD1 (IntAct/BioGRID) [PMID 28514442, 33961781]; PRG2 (BioGRID) [PMID 26186194, 33961781]; PRKN (BioGRID) [PMID 35256949]; PTEN (BioGRID) [PMID 15717329]; RLN1 (BioGRID) [PMID 33961781]; RTN4R (BioGRID) [PMID 33961781]; SDF2L1 (BioGRID) [PMID 33961781]; SERPINA6 (BioGRID) [PMID 26186194]; SIRPD (BioGRID) [PMID 33961781]; SLC2A4 (BioGRID) [PMID 16396496]; TAFAZZIN (BioGRID) [PMID 26186194]; TGOLN2 (BioGRID) [PMID 35696571]; TMEM106B (BioGRID) [PMID 33545068]; TMEM87A (BioGRID) [PMID 33961781]; WWP2 (BioGRID) [PMID 31048545]; YWHAQ (BioGRID) [PMID 20618440].